platelet-type bleeding disorder 19
Saccharomyces cerevisiae S288C, Alliance of Genome Resources disease annotations

A blood platelet disease characterized by autosomal recessive inheritance of epistaxis, spontaneous hematomas, severe thrombocytopenia, menorrhagia, ovarian cyst ruptures, and abnormal megakaryocytic clusters that has material basis in homozygous mutation in the PRKACG gene on chromosome 9q21.

Identifier: DOID:0111048
Synonyms: BDPLT19; severe autosomal recessive macrothrombocytopenia
Parent terms: is a autosomal recessive disease; is a blood platelet disease; is a Inherited Blood Coagulation Disease; is a Hemorrhage
Evidence codes: IEA electronic annotation

Associated genes (3):
- TPK1 (cAMP-dependent protein kinase catalytic subunit TPK1): implicated via orthology, IEA based on PRKACG (Hsa)
- TPK2 (cAMP-dependent protein kinase catalytic subunit TPK2): implicated via orthology, IEA based on PRKACG (Hsa)
- TPK3 (cAMP-dependent protein kinase catalytic subunit TPK3): implicated via orthology, IEA based on PRKACG (Hsa)
